Gene set: protein auto-ADP-ribosylation
Species: Homo sapiens
Database: Harmonizome dataset GO Biological Process Annotations 2023
Description: The ADP-ribosylation by a protein of one or more of its own amino acid residues, or residues on an identical protein. (Gene Ontology, GO_0070213)
Link: http://amigo.geneontology.org/amigo/term/GO_0070213
Set type: biological process
Association: gene-biological process associations from curated gene annotations
Measurement: association by literature curation

Genes (11):
- PARP1 (poly(ADP-ribose) polymerase 1)
- PARP10 (poly(ADP-ribose) polymerase family member 10)
- PARP11 (poly(ADP-ribose) polymerase family member 11)
- PARP12 (poly(ADP-ribose) polymerase family member 12)
- PARP16 (poly(ADP-ribose) polymerase family member 16)
- PARP2 (poly(ADP-ribose) polymerase 2)
- PARP3 (poly(ADP-ribose) polymerase family member 3)
- PARP6 (poly(ADP-ribose) polymerase family member 6)
- PARP8 (poly(ADP-ribose) polymerase family member 8)
- TNKS (tankyrase)
- TNKS2 (tankyrase 2)
